MiD3cm
Danio rerio, Alliance of Genome Resources curated wild-type expression

Hindbrain interneuron, part of rhombomere 6, with one caudal-medial neuron in each hemi-rhombomere.  The fibers pass through the medial longitudinal fasciculus.

Identifier: ZFA:0005196
Synonyms: middle dorsal 3 contralateral mlf interneuron 
Parent terms: is a hindbrain interneuron; is a reticulospinal neuron; part of rhombomere 6
Aspect: zebrafish anatomy

Genes expressed here (6):
- pax2a (paired box 2a): (Segmentation:20-25 somites, immunohistochemistry) PMID:1361000
- trpc5a (transient receptor potential cation channel, subfamily C, member 5a): (Larval:Day 5, RNA in situ) PMID:24038627; (Hatching:Long-pec, RNA in situ) PMID:24038627; 1 more
- trpc7b (transient receptor potential cation channel, subfamily C, member 7b): (Hatching:Long-pec, RNA in situ) PMID:24038627; (Larval:Protruding-mouth, RNA in situ) PMID:24038627
- trpc3 (transient receptor potential cation channel, subfamily C, member 3): (Larval:Protruding-mouth, RNA in situ) PMID:24038627; (Hatching:Long-pec, RNA in situ) PMID:24038627
- sema3aa (sema domain, immunoglobulin domain (Ig), short basic domain, secreted, (semaphorin) 3Aa): (Pharyngula:Prim-15, RNA in situ) PMID:10386838
- kcna1a (potassium voltage-gated channel subfamily A member 1a): (Hatching:Long-pec, RNA in situ) PMID:24335214; (Larval:Day 5, RNA in situ) PMID:24335214
